Transcription factor: IRF9 (interferon regulatory factor 9)
Species: Homo sapiens
Database: ChEA3 tissue library, fibroblast
Content: genes co-expressed with the factor in samples of this tissue

Co-expressed genes (300):
IFI35, UBE2L6, IFITM3, IFI6, SHFL, STAT2, PSME1, IFITM1, PSMB9, PSMB8, LY6E, IRF7, OAS1, DTX3L, PARP9, PSMB10, TAP1, B2M, PLSCR1, ISG15, CTSA, HERC6, TRIM21, SP100, DHX58,
MX2, PKIG, VAMP5, VPS28, MX1, ORAI3, XAF1, CD99, GPX4, APOL2, WARS1, GSDMD, RBCK1, CNP, SELENOM, TEX264, PRDX5, HLA-E, IFI16, TYMP, RABAC1, NR1H2, GMPR, TAPBP, ETHE1,
TEN1, GSTK1, ERGIC3, GRN, DDX60, GLMP, FCGRT, SLC67A1, RNASEK, LGALS3BP, WBP2, PEPD, TMEM198B, SPSB3, MYD88, BLVRB, TSPO, SGCE, LAMTOR5, S100A11, PARP10, TMEM205, AIP, MRPS24, SCAND1,
CST3, PIGT, HEXA, NAPA, IRF2, CYP27A1, PSME2, TMEM179B, IGFBP6, YJU2B, CALHM2, PNKD, NDUFA13, OAS3, S1PR2, PRR5, BAD, YIPF3, SIRT2, TSPAN31, USP18, RHBDD2, S100A6, TREX1, PLAAT4,
SUMF2, LAMTOR2, ECH1, RTL8A, SSR4, ATRAID, ARMCX6, PLEKHF1, SMIM29, TMEM35B, SERPINB6, ARL2, PARP14, MRGPRF, NDUFB7, OAS2, COMT, PPIB, HMGCL, IFIT1, DAZAP2, MPG, CTSF, UBA7, SLC15A3,
IFT20, CHP1, SHISA5, C1R, HSPB3, TMEM219, GPX1, FTL, IL15RA, ISG20, SAMD9L, COPE, CAT, LAP3, VPS16, TECR, FAAP20, IFT43, STARD10, TSPYL3, PCOLCE, WASHC3, YPEL3, HBP1, MPV17,
YPEL5, EPSTI1, APOBEC3G, IFITM2, WDR83OS, MARCHF2, COX14, REXO2, ANXA4, QPCT, SIGIRR, HELZ2, TOM1, NDUFB8, OST4, AGTRAP, CEBPD, H2AJ, ARID5A, SQSTM1, KCNE1, TPRA1, PARP12, JUNB, HSD11B1L,
CPNE1, CEBPB, IFIH1, SAMHD1, TRIM47, IFI44, GPR108, C1S, CHMP6, MAP1LC3A, APOL6, SCP2, BDH2, SSU72, DPP7, CCDC12, PSMB1, CYSTM1, SH3BP5, YIF1A, ROMO1, FAM32A, APOL3, DAD1, TRADD,
BSCL2, FBXO6, CIAO2B, STING1, CRABP2, AL049794.1, NDUFA8, SCAMP3, RIGI, C19orf53, BP-21201H5.1, UBB, WDR45, MTFR1L, JUND, FLYWCH2, CTSL, LAMTOR1, CUTA, PHPT1, JOSD2, DECR1, HIGD2A, YIF1B, SCPEP1,
LMAN2, ZNFX1, ICAM4, RP11-500M8.7, NDUFS8, SLC30A2, CIMAP1B, ICAM1, UXT, ADM, TRAPPC6A, BATF2, GUK1, MRPL28, FAM114A1, S100A13, COX4I1, RPL21P7, SLC35F6, FOS, CMPK2, USE1, HLA-F, GBP1, VKORC1,
CD63, CUEDC2, FNIP1, UBL7, RNH1, GNPTG, LGALS1, FXYD5, GYPC, STX10, MRPL36, ZMAT5, GHDC, GLT8D2, IDO2, DGLUCY, PXK, CSTPP1, MRPL40, SKP1, TNFRSF14, CXCL16, AVPI1, LGALS3, ARSG,
CPQ, TRPT1, BTN3A1, PYCARD, KLC4, TRIM22, AC011380.8, BLVRA, PML, AQP6, MTLN, RRAGA, PDLIM2, C1RL, TMEM147, RP11-234B24.6, NFE2L2, RP11-513D4.1, OVCA2, TXN2, IFIT3, IFNGR2, P4HTM, NDUFA11, ZNF969P
